Organism: Rattus norvegicus
Source: Gene Ontology annotations
Aspect: biological process
Evidence codes: ISO sequence orthology

Genes annotated directly (3):
- Bnipl (BCL2 interacting protein like): involved in, ISO
- Parp1 (poly (ADP-ribose) polymerase 1): acts upstream of or within, ISO
- Wrn (WRN RecQ like helicase): acts upstream of or within, ISO

Further genes annotated to more specific terms (5):
- Ahr (aryl hydrocarbon receptor)
- Armc10 (armadillo repeat containing 10)
- Ghrl (ghrelin and obestatin prepropeptide)
- Rftn1 (raftlin lipid raft linker 1)
- Tmprss4 (transmembrane serine protease 4)

GO term: regulation of growth rate
Any process that modulates the rate of growth of all or part of an organism.
Identifier: GO:0040009
Parent terms: is a regulation of growth
Child terms with annotated genes: positive regulation of growth rate (4); negative regulation of growth rate (1)
